amyotrophic lateral sclerosis type 21
Rattus norvegicus, Alliance of Genome Resources disease annotations

An amyotrophic lateral sclerosis that has material basis in mutation in the MATR3 gene on chromosome 5.

Identifier: DOID:0060212
Synonyms: ALS21; AMYOTROPHIC LATERAL SCLEROSIS 21; amyotropic lateral sclerosis 21; distal myopathy 2; distal myopathy with vocal cord and pharyngeal signs; Distal Myopathy with Vocal Cord Weakness
Parent terms: is a distal myopathy; is a amyotrophic lateral sclerosis; is a laryngeal disease; is a Pharyngeal Diseases
Evidence codes: IEA electronic annotation

Associated genes (1):
- Matr3 (matrin 3): implicated via orthology, IEA based on MATR3 (Hsa), Matr3 (Mmu)
